Organism: Drosophila melanogaster
Source: Gene Ontology annotations
Aspect: molecular function
Evidence codes: IBA biological aspect of ancestor; IDA direct assay; IMP mutant phenotype; TAS traceable author statement

Genes annotated directly (5):
- cal1 (chromosome alignment defect 1): enables, IDA (has input cid; has input FB:FBgn0001200) PMID:24469636
- dom (domino): enables, IDA (has input His2Av) PMID:15528408
- Hira (hira): enables, IMP PMID:23150573
- Nasp (Nuclear autoantigenic sperm protein): enables, IDA (has input FB:FBgn0001199; has input His3.3A; has input His3.3B) PMID:36930688
- YL-1 (YL-1): enables, IBA

Complexes and other annotated entities (1):
- FACT complex: enables, TAS PMID:31242411

Further genes annotated to more specific terms (3):
pal, dre4, Caf1-180

GO term: histone chaperone activity
Binding to and carrying a histone or a histone complex to unload or deposit it as a nucleosome. The histone can be newly synthesized or result from nucleosome disassembly (either spontaneously, or by a histone chaperone).
Identifier: GO:0140713
Synonyms: histone carrier activity
Parent terms: is a protein carrier activity
Child terms with annotated genes: H3-H4 histone complex chaperone activity (2); H2A-H2B histone complex chaperone activity (1)
